Organism: Xenopus laevis
Source: Gene Ontology annotations
Aspect: biological process
Evidence codes: IEA electronic annotation

Genes annotated directly: acts upstream of or within, IEA (11):
- dll1.L (delta-like 1 L homeolog)
- dll1.S (delta-like 1 S homeolog)
- inhba.L (inhibin subunit beta A L homeolog)
- inhba.S (inhibin subunit beta A S homeolog)
- jag1.L (jagged 1 L homeolog)
- jag1.S (jagged 1 S homeolog)
- mecp2.S (methyl-CpG binding protein 2 S homeolog)
- met.L (MET proto-oncogene, receptor tyrosine kinase L homeolog)
- shh.L (sonic hedgehog L homeolog)
- shh.S (sonic hedgehog S homeolog)
- srpk2l.L (tyrosine-protein kinase SRK2-like L homeolog)

Further genes annotated to more specific terms (187):
abitram.S, actn1.L, actn1.S, adad1.L, adam11.L, adprhl1.L, adprhl1.S, app.L, arl3.S, ascl1.L, atat1.S, axl.L, axl.S, batf.L, bcan.S, bix1.2.S, bix1.3.L, bix1.3.S, bix1.L, bix1.S, bmp7.L, bmp7.S, btf3.S, camsap1.S, camsap2.L,
camsap2.S, camsap3.L, cav1.L, cdc42.L, cdc42.S, cdk5.L, cfap44.L, cftr.L, ciapin1.L, ctnna2.L, cxcr4.L, cxcr4.S, dazl.L, dcaf13.L, dcc.L, dcc.S, ddx4.L, dll3.L, dnah12.L, dnali1.S, dnd1.L, draxin.L, draxin.S, elp3.L, ephb1.S,
epor.L, flcn.S, flrt3.S, flvcr1.L, flvcr1.S, foxb1.S, foxd1.L, fxr1.L, fxr1.S, fzd5.S, gata1.L, gdnf.L, gja1.L, gmcl1.L, grem1.L, grip2.L, hhex.L, hic1.L, hormad1.S, id2.L, igf1r.S, impact.L, itgb1.S, jagn1.L, kbtbd8.L,
kbtbd8.S, kdf1.L, kdf1.S, klhl12.L, klhl40.L, klhl40.S, kmt2d.L, l1cam.S, lamb4.L, lhx1.L, lhx9.S, limd1.L, llph.S, lmo2.S, lmod3.L, lmod3.S, lrp2.L, lyn.L, melk.L, mturn.S, nap1l1.L, nap1l1.S, ncdn.S, ndnf.L, nemp1.L,
nemp1.S, nme5.L, notch2.S, notch3.L, nrg1.L, nrp1.L, nrp2.L, nrp2.S, nyap1.L, pacsin1.S, pak1.S, pax6.L, pax6.S, pef1.L, pgat.L, phactr4.L, phactr4.S, pld6.S, plk1.S, plxna3.L, plxna4.L, plxna4.S, prmt7.L, prox1.L, psme4.L,
pwwp2a.S, pwwp2b.L, pwwp2b.S, rab5a.L, rabl3.S, rac1.L, rag1.L, rag1.S, rag2.S, rara.S, relb.L, relb.S, rhoa.L, rilpl1.L, rilpl2.L, rnf8.L, rnf8.S, robo1.L, robo1.S, sbds.S, sclt1.L, sclt1.S, sdc4.L, sema3a.L, sema3a.S,
slc44a4.L, slit2.S, smarca5.S, snai1.S, snai2.L, snai2.S, sox10.L, sox9.S, spast.L, spast.S, spdyc.L, spdyc.S, stk10.S, sulf1.L, sulf1.S, sulf2.L, sulf2.S, tal1.S, tdrd5.L, tes.L, tshz1.L, uba5.S, vsig1.L, wnt11.S, wnt11b.L,
wtip.S, XB5969698.L, yif1b.L, zar1.S, zar1l.L, zar1l.S, zar1l2.S, zfp36l2.L, zfp36l2.S, zfpm1.L, zfpm1.S, zpr1.L

GO term: cell development
The cellular developmental process in which a specific cell progresses from an immature to a mature state. Cell development start once cell commitment has taken place.
Identifier: GO:0048468
Parent terms: is a anatomical structure development; is a cellular developmental process; part of cell differentiation
Child terms with annotated genes: chondrocyte development (5); epithelial cell development (10); germ cell development (32); glial cell development (1); hemopoiesis (41); cell maturation (18); developmental cell growth (8); neuron development (60); stem cell development (28); muscle cell development (11); cardiac cell development (3)
